Organism: Rattus norvegicus
Source: Gene Ontology annotations
Aspect: biological process
Evidence codes: IBA biological aspect of ancestor; IEA electronic annotation; ISO sequence orthology; ISS sequence or structural similarity

Genes annotated directly (8):
- Psap (prosaposin): involved in, ISO
- Smpd4: involved in, IBA; IEA; ISO
- Smpd1: acts upstream of or within, ISO | involved in, IEA; IBA; ISO
- Smpd5: involved in, IEA; ISO
- Smpd2: acts upstream of or within, ISO | involved in, IEA; ISO
- Smpdl3b: involved in, IEA
- Asah1 (N-acylsphingosine amidohydrolase 1): involved in, ISO
- Smpd3: acts upstream of or within, ISO | involved in, ISO

Shown not to apply (1):
- Smpdl3a: involved in, ISS; ISO

GO term: sphingomyelin catabolic process
The chemical reactions and pathways resulting in the breakdown of sphingomyelin, N-acyl-4-sphingenyl-1-O-phosphorylcholine.
Identifier: GO:0006685
Synonyms: sphingomyelin breakdown; sphingomyelin catabolism; sphingomyelin degradation
Parent terms: is a sphingomyelin metabolic process; is a phospholipid catabolic process; is a sphingolipid catabolic process
